# PAX4 (paired box 4)

Organism: Homo sapiens
Source: ChEA3 tissue library, hematopoietic
Content: genes co-expressed with the factor in samples of this tissue

Co-expressed genes (300):
SLC28A2, RP11-526I8.2, RP11-298A10.2, YWHAQP5, RP11-399N22.3, DNAJC18, SV2C, NUP58, MYH7B, CLCN2, ZNF430, CTC-543D15.1, TCF4, LA16C-431H6.6, MPPED2, AC016712.1, FBXL8, MOGAT3, VPREB3, MYT1L, NANOGP1, PDE4C, RBFOX3, G6PC1, TTC16,
CHST6, NPTXR, RERG, PLXNA3, ZNF283, CA6, BCAP31P1, LASP1NB, TAC4, MAPT, SLC30A2, Z97634.3, GRAMD2A, CTD-2521M24.13, TCF23, MAS1, LGI1, NECTIN4, C2orf92, CFTR, PTGR2, MOBP, CRYGS, RSPH10B, DENND2A,
RPS6KC1, SAMD5, KCNJ14, ADAM29, TSPAN10, BNIP3P28, OR13I1P, SRSF6, ACOXL, SSTR2, NPFFR1, RSPH10B2, ARHGEF4, KIR3DX1, AKR1D1, HIGD1AP12, PRELP, CFAP221, GGT6, LRRC74B, C1QTNF2, LRRC74BNL, POPDC1, FER1L4, RP11-671M22.4,
TACC2, KIRREL3, PRSS27, DUOX1, LGSN, EYS, FUT9, ATCAY, ADRB3, BCAS4, DRAXIN, MTND4P30, HAMP, PCDHB1, KSR2, RP11-15G8.1, PLA2G4D, ONECUT3, NPHP3, PCK1, CA13, TAS2R4, TINCR, SH2D3A, GPC2,
C3orf70, RP1-296G17.3, CYB5A, HOGA1, GHR, LRRC8E, IGHV5-78, VSTM4, MAGEA10, RP11-156J23.1, RP5-961K14.2, CHDH, AC005176.2, AMD1P3, RP11-77H9.1, ISLR2, CCDC38, SYP, ENAM, LRP2BP, ZNF382, RP11-333E13.4, PCDHA10, CCDC27, ALDH1L1,
ZNF843, FUT2, AMD1P4, RP11-44F14.1, CA5A, PCDHGA8, LIN52, TMEM35A, ATP6V0D2, TMEM130, RPP14, FAM186A, PLA2G4C, CRB3, OTUD6A, SLC51A, CTNNA2, RPLP0P2, CCDC40, RNF207, FGD5P1, SAA2, FBXW10, HNRNPH1, ACBD7,
ZNF785, CCDC81, PCDHB11, RPS3AP17, NDE1P2, SULT2A1, SLC5A5, GALNT16, ETNK1, KRT15, AL049794.1, AOX2P, BHMT2, AC073065.3, BCRP6, RP5-1142J19.2, IGDCC3, LCLAT1, DDX25, PIGR, ACTG1P17, RANP3, INKA2, HAP1, ZNF526,
NLRP8, CLDN4, STRA6, OCEL1, CTRC, NDUFB5, KCNE4, FXYD3, LETM2, ZBTB8A, OLAH, ABHD18, RP11-266L9.1, COL15A1, TNNI1, ZNF969P, NRXN3, RPS11P6, CATSPERB, XKR4, PDLIM3, STRC, AC016142.1, AC104981.1, AL133335.1,
ABCB5, CHRNA5, SLC1A2, RP1-223H12.5, FGFR2, SIM2, P2RX5-TAX1BP3, MANSC1, HMGB1P39, RP11-362F19.2, AC066615.1, LEP, HSPA4L, AS3MT, AC007163.1, FAM169BP, CA14, TMC7, DOCK7, C1QTNF6, CLN5, RP11-12A20.11, UBAP1L, GTF2IRD2, CELA2A,
TNNT2, ZNF19, LONRF2, ELF5, KIF19, AC109829.2, RP11-231P20.2, SYNPO2L, EFCAB6, DACT3, FLJ42102, SLITRK5, ZNF644, NEURL1, AMER2, ZFP14, ZNF221, RP11-597G23.1, CX3CL1, IL17RD, RP11-347C12.3, RGPD5, GPX5, MISO1, RP11-365F18.3,
TTYH1, SLC7A14, IYD, SLC25A42, STMND1, DHRS2, THUMPD1, RP11-467M13.3, BPHL, EFCAB12, SLC6A4, MKRN9P, STAC2, HMHB1, PROCR, SMYD4, DPF1, RP11-820K3.3, AC009022.1, RNFT2, MYCBPAP, TSLIG3C, OMG, CLDN16, RBM22P2,
CPT1C, MLECP1, PLPP2, RAB42, NANOG, AC063976.7, FXYD2, RP11-151H2.1, AL137860.1, RP11-532L16.1, DUOX2, CTXND1, TTLL9, MYO18A, MTERF2, MAST1, FRMPD1, C2orf15, RP13-198D9.4, VWC2, TRPV3, RIPPLY3, LUZP2, ZNF506, ZBTB8B
